# SRRD

Organism: Homo sapiens
Source: miEAA, NPInter mature

microRNAs (11):
hsa-miR-5195-3p, hsa-miR-1911-3p, hsa-miR-211-5p, hsa-miR-204-5p, hsa-miR-330-3p, hsa-miR-146a-3p, hsa-miR-145-3p, hsa-miR-485-3p, hsa-miR-146b-3p, hsa-miR-6884-5p, hsa-miR-7153-5p
